Organism: Xenopus tropicalis
Source: Gene Ontology annotations
Aspect: molecular function
Evidence codes: IBA biological aspect of ancestor; IEA electronic annotation; ISS sequence or structural similarity

Genes annotated directly (2):
- mcm4 (minichromosome maintenance complex component 4): contributes to, ISS | enables, IEA
- mcm7 (minichromosome maintenance complex component 7): contributes to, ISS | enables, IEA

Genes annotated directly: enables, IEA (23):
- atrx (ATRX chromatin remodeler)
- blm
- chd4
- chd8
- chd9
- dna2
- ercc3 (excision repair cross-complementation group 3)
- ercc6l (excision repair cross-complementation group 6 like)
- fbh1
- helb
- ighmbp2 (immunoglobulin mu DNA binding protein 2)
- mcm2 (minichromosome maintenance complex component 2)
- mcm3 (minichromosome maintenance complex component 3)
- mcm5 (minichromosome maintenance complex component 5)
- mcm6 (minichromosome maintenance complex component 6)
- mcm6.2 (minichromosome maintenance complex component 6 gene 2)
- mcm9 (minichromosome maintenance 9 homologous recombination repair factor)
- pif1
- polq (polymerase (DNA directed), theta)
- smarcad1 (SNF2 related chromatin remodeling ATPase with DExD box 1)
- xrcc5 (X-ray repair complementing defective repair in Chinese hamster cells 5)
- xrcc6 (X-ray repair complementing defective repair in Chinese hamster cells 6)
- zmcm3 (Putative ortholog of dNA replication licensing factor MCM3)

Genes annotated directly: enables, IEA; IBA (7):
brip1, ddx11, ercc2, rtel1, ruvbl1, ruvbl2, twnk

Genes annotated directly: enables, IBA (5):
dhx36, dhx30, snrnp200, g3bp1, LOC108645394

Further genes annotated to more specific terms (14):
- ascc3 (activating signal cointegrator 1 complex subunit 3)
- chtf18 (chromosome transmission fidelity factor 18)
- dhx9
- fancm (FA complementation group M)
- helq
- helz2
- hfm1
- mcm8 (minichromosome maintenance 8 homologous recombination repair factor)
- recql
- recql4 (RecQ helicase-like 4)
- recql5 (RecQ helicase-like 5)
- wrn (Werner syndrome, RecQ helicase-like)
- wrnip1
- zgrf1 (zinc finger, GRF-type containing 1)

GO term: DNA helicase activity
Unwinding of a DNA helix, driven by ATP hydrolysis.
Identifier: GO:0003678
Synonyms: ATP-dependent DNA helicase activity
Parent terms: is a helicase activity; is a ATP-dependent activity, acting on DNA
Child terms with annotated genes: four-way junction helicase activity (6); single-stranded DNA helicase activity (14); 3'-5' DNA helicase activity (17); 5'-3' DNA helicase activity (9)
